# Estrone Metabolism

Organism: Homo sapiens
Source: SMPDB, Enrichment Map gene sets

Genes (16):
COMT, CYP1A1, CYP3A5, DNAJB11, ERP29, HSD17B1, HSP90B1, HSPA5, HYOU1, PDIA2, PDIA4, PDIA6, PPIB, SDF2L1, SULT1E1, UGT1A1

Identifier: SMP0030880
